Set: Protein Deficiency
Species: Homo sapiens
Database: Harmonizome dataset DisGeNET Gene-Disease Associations
Link: https://www.disgenet.org/browser/0/1/0/C0033626
Set type: disease
Association: gene-disease associations curated from genetic association studies
Measurement: genetic association by data aggregation from genome-wide association and other genetic association studies

Genes (124):
- GFER (growth factor, augmenter of liver regeneration)
- FXN (frataxin)
- F9 (coagulation factor IX)
- ARMS2 (age-related maculopathy susceptibility 2)
- PROS1 (protein S)
- MTAP (methylthioadenosine phosphorylase)
- ALB (albumin)
- SLC2A1 (solute carrier family 2 member 1)
- CASQ2 (calsequestrin 2)
- CEBPA (CCAAT enhancer binding protein alpha)
- AK3 (adenylate kinase 3)
- ATM (ATM serine/threonine kinase)
- FAM161A (FAM161 centrosomal protein A)
- TM6SF2 (transmembrane 6 superfamily member 2)
- STAT1 (signal transducer and activator of transcription 1)
- LDLR (low density lipoprotein receptor)
- CFH (complement factor H)
- CAT (catalase)
- LRBA (LPS responsive beige-like anchor protein)
- IFNG (interferon gamma)
- PIK3CA (phosphatidylinositol-4,5-bisphosphate 3-kinase catalytic subunit alpha)
- DMD (dystrophin)
- FGF10 (fibroblast growth factor 10)
- CTNNB1 (catenin beta 1)
- IL10 (interleukin 10)
- CAV3 (caveolin 3)
- LMNA (lamin A/C)
- HYCC1 (hyccin PI4KA lipid kinase complex subunit 1)
- POLE (DNA polymerase epsilon, catalytic subunit)
- CDH1 (cadherin 1)
- ARSA (arylsulfatase A)
- F2 (coagulation factor II, thrombin)
- MLH1 (mutL homolog 1)
- KLF1 (KLF transcription factor 1)
- ASS1 (argininosuccinate synthase 1)
- EHHADH (enoyl-CoA hydratase and 3-hydroxyacyl CoA dehydrogenase)
- F5 (coagulation factor V)
- CEBPB (CCAAT enhancer binding protein beta)
- EMD (emerin)
- MMUT (methylmalonyl-CoA mutase)
- DOCK8 (dedicator of cytokinesis 8)
- TP53 (tumor protein p53)
- ISCU (iron-sulfur cluster assembly enzyme)
- SMCHD1 (structural maintenance of chromosomes flexible hinge domain containing 1)
- ACADVL (acyl-CoA dehydrogenase very long chain)
- SGCG (sarcoglycan gamma)
- SATB2 (SATB homeobox 2)
- MT-CYB (mitochondrially encoded cytochrome b)
- OGA (O-GlcNAcase)
- PRSS22 (serine protease 22)
- SOD1 (superoxide dismutase 1)
- ARID1A (AT-rich interaction domain 1A)
- ZFPM1 (zinc finger protein, FOG family member 1)
- PTEN (phosphatase and tensin homolog)
- DYSF (dysferlin)
- HADH (hydroxyacyl-CoA dehydrogenase)
- KL (klotho)
- CD274 (CD274 molecule)
- STAT3 (signal transducer and activator of transcription 3)
- TNXB (tenascin XB)
- TRIM21 (tripartite motif containing 21)
- CYB5R3 (cytochrome b5 reductase 3)
- MSH2 (mutS homolog 2)
- C4B_2 (complement component 4B (Chido/Rodgers blood group), copy 2)
- COLEC11 (collectin subfamily member 11)
- PMS2 (PMS1 homolog 2, mismatch repair system component)
- SGCA (sarcoglycan alpha)
- SNRPN (small nuclear ribonucleoprotein polypeptide N)
- STMN1 (stathmin 1)
- SP110 (SP110 nuclear body protein)
- LAMP2 (lysosome associated membrane protein 2)
- STAT4 (signal transducer and activator of transcription 4)
- GSR (glutathione-disulfide reductase)
- CD38 (CD38 molecule)
- VCP (valosin containing protein)
- ELOVL1 (ELOVL fatty acid elongase 1)
- INSR (insulin receptor)
- SNURF (SNRPN upstream open reading frame)
- GATA1 (GATA binding protein 1)
- PDLIM1 (PDZ and LIM domain 1)
- F8 (coagulation factor VIII)
- REN (renin)
- SMN2 (survival of motor neuron 2, centromeric)
- CDKN2A (cyclin dependent kinase inhibitor 2A)
- TAP2 (transporter 2, ATP binding cassette subfamily B member)
- LOXL1 (lysyl oxidase like 1)
- CAPN3 (calpain 3)
- C4B (complement C4B (Chido/Rodgers blood group))
- INA (internexin neuronal intermediate filament protein alpha)
- SURF1 (SURF1 cytochrome c oxidase assembly factor)
- HIP1R (huntingtin interacting protein 1 related)
- BRAF (B-Raf proto-oncogene, serine/threonine kinase)
- HAPLN4 (hyaluronan and proteoglycan link protein 4)
- CORIN (corin, serine peptidase)
- ABHD5 (abhydrolase domain containing 5, lysophosphatidic acid acyltransferase)
- CPD (carboxypeptidase D)
- VPS45 (vacuolar protein sorting 45 homolog)
- ABCD1 (ATP binding cassette subfamily D member 1)
- COX8A (cytochrome c oxidase subunit 8A)
- TNNI3K (TNNI3 interacting kinase)
- SBDS (SBDS ribosome maturation factor)
- ALDH1A1 (aldehyde dehydrogenase 1 family member A1)
- PIGA (phosphatidylinositol glycan anchor biosynthesis class A)
- MTHFR (methylenetetrahydrofolate reductase)
- PTCH1 (patched 1)
- BLNK (B cell linker)
- ERN1 (endoplasmic reticulum to nucleus signaling 1)
- APAF1 (apoptotic peptidase activating factor 1)
- APP (amyloid beta precursor protein)
- AGTR1 (angiotensin II receptor type 1)
- GNAS (GNAS complex locus)
- C4A (complement C4A (Chido/Rodgers blood group))
- IGHMBP2 (immunoglobulin mu DNA binding protein 2)
- MYOD1 (myogenic differentiation 1)
- PLP1 (proteolipid protein 1)
- WRN (WRN RecQ like helicase)
- SMN1 (survival of motor neuron 1, telomeric)
- FAS (Fas cell surface death receptor)
- SCARB1 (scavenger receptor class B member 1)
- MRC1 (mannose receptor C-type 1)
- FMR1 (fragile X messenger ribonucleoprotein 1)
- NUFIP2 (nuclear FMR1 interacting protein 2)
- ITK (IL2 inducible T cell kinase)
- SLC4A1 (solute carrier family 4 member 1 (Diego blood group))
